3'-phosphoadenosine 5'-phosphosulfate biosynthetic process
Macaca mulatta, Gene Ontology annotations

The chemical reactions and pathways resulting in the formation of 3'-phosphoadenosine 5'-phosphosulfate, a naturally occurring mixed anhydride. It is an intermediate in the formation of a variety of sulfo compounds in biological systems.

Identifier: GO:0050428
Synonyms: 3'-phosphoadenosine 5'-phosphosulfate anabolism; 3'-phosphoadenosine 5'-phosphosulfate biosynthesis; 3'-phosphoadenosine 5'-phosphosulfate formation; 3'-phosphoadenosine 5'-phosphosulfate synthesis; 3'-phosphoadenosine 5'-phosphosulphate biosynthesis; 3'-phosphoadenosine 5'-phosphosulphate biosynthetic process
Parent terms: is a purine ribonucleotide biosynthetic process; is a purine ribonucleoside bisphosphate biosynthetic process; is a sulfur compound biosynthetic process; is a 3'-phosphoadenosine 5'-phosphosulfate metabolic process
Aspect: biological process
Evidence codes: IBA biological aspect of ancestor; IEA electronic annotation

Genes annotated directly (2):
- PAPSS2 (3'-phosphoadenosine 5'-phosphosulfate synthase 2): involved in, IEA; IBA
- PAPSS1 (3'-phosphoadenosine 5'-phosphosulfate synthase 1): involved in, IEA; IBA
